# Activated Microglia, Hippocampus

Organism: Homo sapiens
Source: ScType database
Tissue: Hippocampus

Expressed markers (31):
ABCA9 ADAP2 APBB1IP ARHGAP22 B4GALT1 CCL4 CD53 CSF1R CSF3R CX3CR1 DOCK2 DOCK8 ENTPD1 FCGR3 FYB1 HPGDS IKZF1 ITGA9 ITGB5 LAIR1 LAPTM5 LY86 OLFML3 P2RY12 P3H2
RASGRP3 RUNX1 SELPLG SLCO2B1 TMEM119 UNC93B1
